GO term: negative regulation of transcription initiation by RNA polymerase II
Species: Rattus norvegicus
Database: Gene Ontology annotations
Description: Any process that decreases the rate, frequency or extent of a process involved in starting transcription from an RNA polymerase II promoter.
Identifier: GO:0060633
Synonyms: negative regulation of transcription initiation from RNA polymerase II promoter
Parent terms: is a negative regulation of transcription by RNA polymerase II; is a regulation of transcription initiation by RNA polymerase II; is a negative regulation of DNA-templated transcription initiation
Regulates: negatively regulates transcription initiation at RNA polymerase II promoter
Child terms with annotated genes: negative regulation of RNA polymerase II transcription preinitiation complex assembly (2)
Aspect: biological process
Evidence codes: IBA biological aspect of ancestor; IEA electronic annotation; IMP mutant phenotype; ISO sequence orthology

Genes annotated directly (6):
- Ctnnbip1 (catenin, beta-interacting protein 1): involved in, IEA; ISO
- Hey2 (hes-related family bHLH transcription factor with YRPW motif 2): involved in, IEA; ISO
- Myc (MYC proto-oncogene, bHLH transcription factor): involved in, ISO
- Sumo1 (small ubiquitin-like modifier 1): involved in, ISO
- Zfp451 (zinc finger protein 451): involved in, IBA; IEA; ISO
- Zfp473 (zinc finger protein 473): involved in, IMP PMID:12748187

Further genes annotated to more specific terms (2):
Thra Hmgb1
